RELB (RELB proto-oncogene, NF-kB subunit)
Homo sapiens, TransmiR v3, ChIP-seq

Level 1: binding at a predicted promoter (167):
hsa-mir-3691, hsa-mir-6792, hsa-mir-1205, hsa-mir-6883, hsa-mir-4322, hsa-mir-4293, hsa-mir-4527, hsa-mir-1231, hsa-mir-4672, hsa-mir-8072, hsa-mir-4439, hsa-mir-10392, hsa-mir-4784, hsa-mir-4728, hsa-mir-612, hsa-mir-1302-10, hsa-mir-548z, hsa-mir-4751, hsa-mir-4537, hsa-mir-7978, hsa-mir-3945, hsa-mir-1976, hsa-mir-12122, hsa-mir-6832, hsa-mir-5004,
hsa-mir-4647, hsa-mir-583, hsa-mir-3198-1, hsa-mir-4513, hsa-mir-4474, hsa-mir-3199-2, hsa-mir-21, hsa-mir-3665, hsa-mir-6842, hsa-mir-4712, hsa-mir-3648-2, hsa-mir-3658, hsa-mir-141, hsa-mir-6880, hsa-mir-10396a, hsa-mir-3529, hsa-mir-1204, hsa-mir-4671, hsa-mir-8082, hsa-mir-4256, hsa-mir-378b, hsa-mir-4633, hsa-mir-425, hsa-mir-3155a, hsa-mir-5194,
hsa-mir-139, hsa-mir-22, hsa-mir-26b, hsa-mir-4507, hsa-mir-27a, hsa-mir-3183, hsa-mir-195, hsa-mir-3166, hsa-mir-4736, hsa-mir-497, hsa-mir-6132, hsa-mir-4638, hsa-mir-1260b, hsa-mir-4641, hsa-mir-4285, hsa-mir-7515, hsa-mir-4477b, hsa-mir-1243, hsa-mir-330, hsa-mir-23a, hsa-mir-1302-5, hsa-mir-5684, hsa-mir-4746, hsa-mir-4496, hsa-mir-3173,
hsa-mir-4473, hsa-mir-4734, hsa-mir-10395, hsa-mir-4754, hsa-mir-4539, hsa-mir-4493, hsa-mir-1244-1, hsa-mir-4645, hsa-mir-342, hsa-mir-181d, hsa-mir-6529, hsa-mir-1206, hsa-mir-181c, hsa-mir-7108, hsa-mir-449a, hsa-mir-921, hsa-mir-3190, hsa-mir-4477a, hsa-mir-6859-2, hsa-mir-4710, hsa-mir-4269, hsa-mir-5188, hsa-mir-10393, hsa-mir-632, hsa-mir-8083,
hsa-mir-4690, hsa-mir-548h-2, hsa-mir-6515, hsa-mir-582, hsa-mir-4479, hsa-mir-492, hsa-mir-3921, hsa-mir-661, hsa-mir-6769b, hsa-mir-200c, hsa-mir-4425, hsa-mir-4654, hsa-mir-4514, hsa-mir-6505, hsa-mir-4294, hsa-mir-101-1, hsa-mir-449c, hsa-mir-640, hsa-mir-6871, hsa-mir-10394, hsa-mir-1207, hsa-mir-6788, hsa-mir-3671, hsa-mir-3198-2, hsa-mir-1181,
hsa-mir-4538, hsa-mir-3188, hsa-mir-1302-8, hsa-mir-6823, hsa-mir-548s, hsa-mir-12119, hsa-mir-3621, hsa-mir-1184-1, hsa-mir-4793, hsa-mir-3140, hsa-mir-6889, hsa-mir-4317, hsa-mir-6853, hsa-mir-4726, hsa-mir-4706, hsa-mir-4505, hsa-mir-944, hsa-mir-556, hsa-mir-449b, hsa-mir-28, hsa-mir-451b, hsa-mir-3185, hsa-mir-5787, hsa-mir-4659b, hsa-mir-3680-2,
hsa-mir-6813, hsa-mir-3975, hsa-mir-24-2, hsa-mir-1302-3, hsa-mir-191, hsa-mir-3652, hsa-mir-5680, hsa-mir-6513, hsa-mir-3681, hsa-mir-12136, hsa-mir-548o, hsa-mir-6090, hsa-mir-4738, hsa-mir-1537, hsa-mir-4530, hsa-mir-4756, hsa-mir-5191

Level 2: binding at a promoter supported by high-throughput data (122):
hsa-mir-3910-2, hsa-mir-6864, hsa-mir-3611, hsa-mir-6824, hsa-mir-4295, hsa-mir-6868, hsa-mir-6791, hsa-mir-3655, hsa-mir-548d-1, hsa-mir-940, hsa-mir-5009, hsa-mir-4485, hsa-mir-4765, hsa-mir-6506, hsa-mir-484, hsa-let-7i, hsa-mir-6751, hsa-mir-613, hsa-mir-6869, hsa-mir-4482, hsa-mir-761, hsa-mir-4727, hsa-mir-648, hsa-mir-588, hsa-mir-3662,
hsa-mir-4451, hsa-mir-6877, hsa-mir-1294, hsa-mir-6125, hsa-mir-6890, hsa-mir-6866, hsa-mir-7109, hsa-mir-1914, hsa-mir-301b, hsa-mir-6766, hsa-mir-130b, hsa-mir-6806, hsa-mir-6865, hsa-mir-1288, hsa-mir-3142, hsa-mir-4695, hsa-mir-146a, hsa-mir-3181, hsa-mir-3192, hsa-mir-29c, hsa-mir-6812, hsa-mir-3130-2, hsa-mir-6891, hsa-mir-29b-2, hsa-mir-6737,
hsa-mir-186, hsa-mir-1248, hsa-mir-4434, hsa-mir-6723, hsa-mir-3191, hsa-mir-6750, hsa-mir-7847, hsa-mir-6797, hsa-mir-148b, hsa-mir-4804, hsa-mir-3128, hsa-mir-5697, hsa-mir-6755, hsa-mir-1302-4, hsa-mir-5585, hsa-mir-4461, hsa-mir-4258, hsa-mir-548aw, hsa-mir-3150a, hsa-mir-6803, hsa-mir-3137, hsa-mir-630, hsa-mir-7702, hsa-mir-6804, hsa-mir-7976,
hsa-mir-6881, hsa-mir-4646, hsa-mir-6502, hsa-mir-3677, hsa-mir-6873, hsa-mir-8085, hsa-mir-6516, hsa-mir-4511, hsa-mir-6884, hsa-mir-6776, hsa-mir-544b, hsa-mir-937, hsa-mir-4723, hsa-mir-3656, hsa-mir-8077, hsa-mir-3909, hsa-mir-499a, hsa-mir-196a-1, hsa-mir-320b-2, hsa-mir-6878, hsa-mir-3146, hsa-mir-4786, hsa-mir-5089, hsa-mir-6834, hsa-mir-4657,
hsa-mir-6825, hsa-mir-4781, hsa-mir-647, hsa-mir-6769a, hsa-mir-32, hsa-mir-555, hsa-mir-3651, hsa-mir-7641-2, hsa-mir-877, hsa-mir-3160-1, hsa-mir-6859-3, hsa-mir-4506, hsa-mir-6802, hsa-mir-33a, hsa-mir-6749, hsa-mir-1302-11, hsa-mir-1290, hsa-mir-1278, hsa-mir-5094, hsa-mir-611, hsa-mir-5582, hsa-mir-4720
